Organism: Homo sapiens
Source: Human Phenotype Ontology gene annotations

Genes with this phenotype in their diseases (2):
- AK2 (adenylate kinase 2): reticular dysgenesis (OMIM:267500, 1/1)
- IKBKG (inhibitor of nuclear factor kappa B kinase regulatory subunit gamma): ectodermal dysplasia and immunodeficiency 1 (OMIM:300291, 1/1)

Phenotype: Severe Pseudomonas aeruginosa infection
Increased susceptibility to Pseudomonas aeruginosa infections as manifested by a severe or invasive infection with Pseudomonas aeruginosa.
Identifier: HP:5210056
Synonyms: Disseminated pseudomonal infection; Invasive Pseudomonas aeruginosa infection
Parent terms: is a Unusual Pseudomonas aeruginosa infection
